GO term: ubiquitin-modified histone reader activity
Species: Danio rerio
Database: Gene Ontology annotations
Description: A histone reader that recognizes a histone bearing a ubiquinated lysine residue.
Identifier: GO:0061649
Synonyms: ubiquitin modification-dependent histone binding
Parent terms: is a ubiquitin-modified protein reader activity; is a histone reader activity
Aspect: molecular function
Evidence codes: IBA biological aspect of ancestor; ISS sequence or structural similarity

Genes annotated directly (2):
- dnajc2 (DnaJ heat shock protein family (Hsp40) member C2): enables, ISS
- uimc1 (ubiquitin interaction motif containing 1): enables, IBA
